Organism: Homo sapiens
Source: Harmonizome dataset NURSA Protein Complexes
Set type: protein complex
Association: protein-protein complex associations by identification of protein in complex recovered using IP-MS
Measurement: protein complex by immuno-precipitation followed by mass spectrometry

Genes (363):
RFC2 DDX39A COPA FNBP1 UBE2M TJP1 SMARCC1 TUBB2A ZC3H11A STIP1 TUBA1C GTF2I SMC3 EPRS1 SNRNP200 MSH3 EIF4A2 RAVER1 MRE11 MDM4 SMC4 IGFBP3 DDX3X MTA2 NPM1
EIF4G1 DNMT1 SNRPF RYR2 NACA PKM CKAP5 GUCY1B1 FASN FTHL17 RBBP4 PBRM1 U2SURP RPA1 XRCC5 H2AC7 TLN1 POLR3C ACTG1 DRG1 TARDBP IRF2BP2 HNRNPU ZYX SRRM2
ALDOA CUL4A RBBP7 HSP90AA1 PPIA C9orf43 TAGLN3 MIR1915HG PFN1 EWSR1 TXN YWHAZ PRDX1 HMGA1 TRIM28 DDX5 GPI SMOC1 QSER1 SIN3A RPA2 CSTB CLASP2 RPS2 FUBP1
SPR ANXA2 EEF1G TUBB4B CCT7 KHDRBS1 MLX SRRT TPM3 RPL11 MATR3 WAPL SETD1A FLNB KIF23 TRIM42 ANXA1 AHCY HDAC1 HELZ2 HCFC1 DIS3 SRP14 HNRNPA1 ECT2
FHL3 PSMD7 EEF1B2 ACTG2 TUBA3E SLMAP HUWE1 PCMTD1 TKT CCT4 RFC5 SNRPE RACGAP1 DYNLL2 TRIM33 CNN2 XPO1 TUBB6 SUB1 DDX41 GATAD2B EFHD2 OXSR1 HLTF HMOX1
CLASP1 HSPA2 TAGLN2 HNRNPLL MYH9 CDKN2AIP ACTN4 CAND1 SFN HSPA5 EEF1D NUDC PTBP1 XRCC1 MSH2 ACTL6A GTF3C1 PHGDH TPM4 RNF40 CSRP3 FEN1 DDX19A FLNA RPS3A
RANGAP1 HDLBP RCN1 PCBP3 SNRNP40 CDKN2A GIGYF2 SMC2 GDF2 DCD TRAFD1 RUVBL2 SMARCC2 DDB1 SNRPD3 ERH UBE3A TUBB RPLP1 ARFGAP2 TPI1 NACC1 NUCLEOLIN POLR2H RAN
LRRFIP1 KPNB1 CTTN CCT2 RAD50 TOP2A CCT8 GCN1 QKI FUS HSPA6 DDX17 DDIT4 SYMPK DIDO1 TTK HDAC2 URI1 HSPB1 YWHAG EEF1A2 CCT3 SEPTIN9 CEP170 CNOT1
ERCC5 CLTC RIF1 DDX46 RBM10 CD207 KHSRP HMGB3 ANLN SF3B2 TPX2 HNRNPA2B1 LOC728026 HSPA1B STAG2 EIF5B DSP ARPC5 DNM2 GOLGA4 MAGED2 COPZ1 EIF4A1 MGA XPO4
NUP153 YWHAQ EPB41L2 VCP SART1 RFC3 SMARCA4 PCBP1 RAB14 TUBB7P CNOT12 UBA52 EIF4H UBE2NL TALDO1 BRD2 SMARCA5 SF3B1 EIF4G2 RFC4 CC2D2A HNRNPK KIF4A CSE1L HNRNPA3
NDRG1 RPS14 HEATR5A MSH6 PARP1 SOAT1 SCRIB H4C1 API5 AHNAK CHD5 GTF3C4 LIG3 FNBP4 PDCD5 CTNND1 BOLA2B NFIA NUP93 DDX1 PLIN3 PRKDC EEF1A1 CNOT3 EEF2
SOD1 HSPA8 NUMA1 RASL11B KIFC1 TPD52L2 LRRC40 N4BP2L1 DAB2 PDIA3 CAPZB RAB33B PDS5A CDC42EP4 HMG20B DDX3Y SFPQ YWHAE RPS18 EIF4B MAD1L1 TOP3B CHD7 C4B EFTUD2
SMARCE1 THSD1 PGAM1 HELLS TPR PRDX5 MKI67 NELFB LMNA MLF1 HSPA1L LDHA GAPDH PUF60 DHX9 S100A7 RBM25 PNO1 CCT5 NONO RPRD2 LDHB MIDEAS FTH1 SMARCB1
ZNF407 ECI2 SLX9 RBMX PFKM CNOT7 TXLNG HSP90B1 HSP90AB1 TPD52 PCBP2 PFKP RPS16 PGK1 RNF213 SHOC2 APLP2 SNRPA1 MLXIP MAD2L1 TRIP13 NIBAN2 EZR SMC1A WRNIP1
DNM3 TONSL PHF8 SRI PEBP1 CFL2 XRCC6 S100A13 IQGAP1 YWHAB EIF4A3 EIF2S1 GSPT1

Gene set: BL2398 (DDB2)
